RALA (Homo sapiens): relations recorded in MSigDB transcription factor motif sets

RALA has its expression controlled by ELF1; SMAD4; SPI1; YY1.